Disease: Facial Nerve Injuries
Species: Mus musculus
Database: Rat Genome Database disease ontology annotations
Description: Traumatic injuries to the facial nerve. This may result in FACIAL PARALYSIS, decreased lacrimation and salivation, and loss of taste sensation in the anterior tongue. The nerve may regenerate and reform its original pattern of innervation, or regenerate aberrantly, resulting in inappropriate lacrimation in response to gustatory stimuli (e.g., 'crocodile tears') and other syndromes.
Identifier: DOID:9004001
Synonyms: Cranial Nerve VII Injuries; Facial Nerve Avulsion; Facial Nerve Injury; Facial Nerve Trauma; Seventh Cranial Nerve Injuries; Traumatic Facial Neuropathy
Parent terms: is a facial nerve disease; is a Cranial Nerve Injuries
Evidence codes: IMP mutant phenotype; ISO sequence orthology

Genes annotated directly (13):
- Adcyap1 (adenylate cyclase activating polypeptide 1): ISO PMID:19427307
- Atf2 (activating transcription factor 2): ISO PMID:9813301
- Ccr3 (C-C motif chemokine receptor 3): IMP PMID:19922414
- Cd59a (CD59a antigen): ISO PMID:9846834
- Cd59b (CD59b antigen): ISO PMID:9846834
- Clu (clusterin): ISO PMID:10800205
- Csf1 (colony stimulating factor 1 (macrophage)): ISO PMID:20831658
- Ctss (cathepsin S): IMP PMID:17539023
- Gfra1 (glial cell line derived neurotrophic factor family receptor alpha 1): ISO PMID:9582449
- Hgf (hepatocyte growth factor): treatment, ISO PMID:21562589
- Mt3 (metallothionein 3): treatment, ISO PMID:14625437
- Ndufa5 (NADH:ubiquinone oxidoreductase subunit A5): ISO PMID:8875451
- Ret (ret proto-oncogene): ISO PMID:9582449
